# Malignant Female Reproductive System Neoplasm

Organism: Homo sapiens
Source: DisGeNET, all sources
Class: Neoplastic Process

Score below 0.1, mostly text-mined (47):
- BRCA1 (BRCA1 DNA repair associated)
- BRCA2 (BRCA2 DNA repair associated)
- TP53 (tumor protein p53)
- ARID1A (AT-rich interaction domain 1A)
- UGT1A1 (UDP glucuronosyltransferase family 1 member A1)
- PGR (progesterone receptor)
- MUC16 (mucin 16, cell surface associated)
- ALB (albumin)
- AMT (aminomethyltransferase)
- ATM (ATM serine/threonine kinase)
- ESR1 (estrogen receptor 1)
- FAT1 (FAT atypical cadherin 1)
- HRAS (HRas proto-oncogene, GTPase)
- HSF1 (heat shock transcription factor 1)
- HSPB1 (heat shock protein family B (small) member 1)
- HSPB2 (heat shock protein family B (small) member 2)
- IL6 (interleukin 6)
- IL17A (interleukin 17A)
- JAK1 (Janus kinase 1)
- KRAS (KRas proto-oncogene, GTPase)
- LEP (leptin)
- MLH1 (mutL homolog 1)
- MMP7 (matrix metallopeptidase 7)
- MRC1 (mannose receptor C-type 1)
- MSH2 (mutS homolog 2)
- PEG3 (paternally expressed 3)
- PIK3CA (phosphatidylinositol-4,5-bisphosphate 3-kinase catalytic subunit alpha)
- MAPK3 (mitogen-activated protein kinase 3)
- RARB (retinoic acid receptor beta)
- SMARCA1 (SNF2 related chromatin remodeling ATPase 1)
- TYROBP (transmembrane immune signaling adaptor TYROBP)
- XRCC1 (X-ray repair cross complementing 1)
- HSPB3 (heat shock protein family B (small) member 3)
- OGFR (opioid growth factor receptor)
- HPGDS (hematopoietic prostaglandin D synthase)
- WT1-AS (WT1 antisense RNA)
- UGT1A10 (UDP glucuronosyltransferase family 1 member A10)
- UGT1A8 (UDP glucuronosyltransferase family 1 member A8)
- UGT1A7 (UDP glucuronosyltransferase family 1 member A7)
- UGT1A6 (UDP glucuronosyltransferase family 1 member A6)
- UGT1A4 (UDP glucuronosyltransferase family 1 member A4)
- TUG1 (taurine up-regulated 1)
- CHPT1 (choline phosphotransferase 1)
- DHDDS (dehydrodolichyl diphosphate synthase subunit)
- CTU1 (cytosolic thiouridylase subunit 1)
- OIP5-AS1 (OIP5 antisense RNA 1)
- HOTAIR (HOX transcript antisense RNA)

UMLS: C0699889
